Gene list: sga
Species: Homo sapiens
Database: Harmonizome dataset GeneRIF Biological Term Annotations
Set type: biological term
Association: gene-biological term associations from literature-supported statements describing functions of genes
Measurement: association by literature curation

Genes (28):
ABCC8, ADAM12, ADIPOQ, ATP6AP2, CGB3, CLOCK, CXCL10, DLK1, EPO, HAMP, HGF, IGF1, IGF1R, IGF2, IGFBP3, IL10, IL13, IL4, KCNJ11, KDR, NR3C1, PAPPA, SHMT1, TCF7L2, TGFB1,
TNFRSF8, VDR, VEGFA
